# E2F4 (E2F transcription factor 4) (part 4 of 4)

Organism: Homo sapiens
Source: TFLink, small- and large-scale evidence

Targets, continued:
SLC25A29, SLC25A3, SLC25A30, SLC25A32, SLC25A33, SLC25A35, SLC25A36, SLC25A37, SLC25A38, SLC25A39, SLC25A4, SLC25A40, SLC25A41, SLC25A42, SLC25A43, SLC25A44, SLC25A45, SLC25A46, SLC25A48, SLC25A5, SLC25A51, SLC25A53, SLC25A6, SLC26A1, SLC26A10P,
SLC26A11, SLC26A2, SLC26A5, SLC26A6, SLC26A9, SLC27A2, SLC27A3, SLC27A4, SLC27A5, SLC27A6, SLC28A3, SLC29A1, SLC29A2, SLC29A3, SLC2A1, SLC2A10, SLC2A11, SLC2A13, SLC2A4, SLC2A4RG, SLC2A6, SLC2A8, SLC2A9, SLC30A1, SLC30A3,
SLC30A4, SLC30A5, SLC30A6, SLC30A7, SLC30A9, SLC31A1, SLC31A2, SLC33A1, SLC33A2, SLC35A1, SLC35A2, SLC35A3, SLC35A4, SLC35A5, SLC35B1, SLC35B2, SLC35B3, SLC35B4, SLC35C1, SLC35D1, SLC35D2, SLC35D3, SLC35D4, SLC35E1, SLC35E2A,
SLC35E2B, SLC35E3, SLC35E4, SLC35F1, SLC35F2, SLC35F3, SLC35F5, SLC35F6, SLC35G1, SLC35G2, SLC35G6, SLC35H1, SLC36A1, SLC36A4, SLC37A1, SLC37A2, SLC37A3, SLC38A1, SLC38A10, SLC38A11, SLC38A12, SLC38A2, SLC38A5, SLC38A6, SLC38A7,
SLC38A9, SLC39A1, SLC39A10, SLC39A11, SLC39A12, SLC39A13, SLC39A14, SLC39A3, SLC39A6, SLC39A7, SLC39A8, SLC39A9, SLC3A2, SLC40A1, SLC41A1, SLC41A2, SLC41A3, SLC43A1, SLC43A2, SLC43A3, SLC44A1, SLC44A2, SLC44A4, SLC45A3, SLC45A4,
SLC46A1, SLC46A3, SLC48A1, SLC49A3, SLC49A4, SLC4A11, SLC4A1AP, SLC4A2, SLC4A5, SLC4A7, SLC4A8, SLC50A1, SLC52A2, SLC5A10, SLC5A11, SLC5A3, SLC5A5, SLC5A6, SLC60A1, SLC60A2, SLC61A1, SLC66A1, SLC66A2, SLC66A3, SLC67A1,
SLC67A1-AS, SLC67A2, SLC68A1, SLC6A16, SLC6A17, SLC6A19, SLC6A20, SLC6A3, SLC6A4, SLC6A5, SLC6A6, SLC6A8, SLC71A1, SLC71A2, SLC71A3P, SLC75A1, SLC7A1, SLC7A10, SLC7A11, SLC7A2, SLC7A4, SLC7A5, SLC7A6, SLC7A6OS, SLC7A7,
SLC7A8, SLC8A1, SLC8A2, SLC8A3, SLC8B1, SLC9A1, SLC9A2, SLC9A5, SLC9A6, SLC9A8, SLC9B1, SLC9B2, SLC9D1, SLCO2A1, SLCO2B1, SLCO3A1, SLCO4A1, SLCO4C1, SLCO6A1, SLF1, SLF2, SLFN11, SLFN13, SLFN5, SLIRP,
SLIRP-OT1, SLIT2, SLITRK2, SLITRK3, SLK, SLMAP, SLTM, SLU7, SLX1A, SLX4, SLX4IP, SLX9, SMAD1, SMAD2, SMAD3, SMAD4, SMAD5, SMAD6, SMAD7, SMAGP, SMAP1, SMARCA2, SMARCA4, SMARCA5, SMARCAD1,
SMARCAL1, SMARCB1, SMARCC1, SMARCC2, SMARCD1, SMARCD2, SMARCD3, SMARCE1, SMC1A, SMC1B, SMC2, SMC3, SMC4, SMC5, SMC6, SMCHD1, SMCO3, SMCO4, SMCR8, SMDT1, SMG1, SMG5, SMG6, SMG7, SMG8,
SMG9, SMIM1, SMIM10, SMIM10L1, SMIM10L2A, SMIM10L2B, SMIM12, SMIM13, SMIM14, SMIM15, SMIM19, SMIM20, SMIM22, SMIM26, SMIM29, SMIM30, SMIM5, SMIM7, SMIM8, SMKR1, SMN1, SMNDC1, SMOC1, SMOX, SMPD1,
SMPD2, SMPD3, SMPD4, SMPDL3A, SMS, SMTN, SMU1, SMUG1, SMURF1, SMURF2, SMYD2, SMYD3, SMYD4, SMYD5, SNAI1, SNAI2, SNAI3, SNAP23, SNAP25, SNAP29, SNAP47, SNAP91, SNAPC1, SNAPC2, SNAPC3,
SNAPC4, SNAPC5, SNAPIN, SND1, SNED1, SNF8, SNIP1, SNN, SNRK, SNRNP200, SNRNP25, SNRNP27, SNRNP35, SNRNP40, SNRNP48, SNRNP70, SNRPA, SNRPA1, SNRPB, SNRPB2, SNRPC, SNRPD1, SNRPD2, SNRPD3, SNRPE,
SNRPF, SNRPG, SNTA1, SNTB2, SNTG1, SNTG2, SNU13, SNUPN, SNW1, SNX1, SNX10, SNX11, SNX12, SNX13, SNX14, SNX15, SNX16, SNX17, SNX18, SNX19, SNX2, SNX21, SNX22, SNX24, SNX25,
SNX27, SNX29, SNX3, SNX30, SNX33, SNX4, SNX5, SNX6, SNX8, SNX9, SOAT1, SOCS1, SOCS2, SOCS3, SOCS4, SOCS5, SOCS6, SOCS7, SOD1, SOD2, SOHLH2, SON, SORBS1, SORBS3, SORCS1,
SORD, SORL1, SORT1, SOS1, SOS2, SOST, SOWAHA, SOWAHC, SOWAHD, SOX10, SOX12, SOX13, SOX15, SOX18, SOX2, SOX21, SOX4, SOX5, SOX6, SOX7, SOX8, SOX9, SP1, SP100, SP140,
SP140L, SP2, SP3, SP4, SP5, SP6, SP7, SP8, SP9, SPA17, SPACA5, SPACA6, SPACA9, SPAG1, SPAG16, SPAG17, SPAG4, SPAG5, SPAG7, SPAG8, SPAG9, SPAM1, SPANXA1, SPART, SPAST,
SPATA1, SPATA13, SPATA17, SPATA2, SPATA20, SPATA24, SPATA2L, SPATA31D1, SPATA31E1, SPATA33, SPATA4, SPATA6, SPATA6L, SPATA7, SPATC1L, SPATS2, SPATS2L, SPC24, SPC25, SPCS1, SPCS2, SPCS3, SPDL1, SPDYA, SPDYC,
SPDYE3, SPECC1, SPECC1L, SPEF2, SPEN, SPESP1, SPG11, SPG21, SPG7, SPHK1, SPHK2, SPI1, SPICE1, SPIDR, SPIN1, SPIN2A, SPIN4, SPINDOC, SPINK1, SPINK4, SPINT1, SPIRE1, SPIRE2, SPMAP2L, SPMIP4,
SPMIP8, SPMIP9, SPN, SPNS1, SPO11, SPOCD1, SPOCK1, SPOP, SPOPL, SPOUT1, SPPL2A, SPPL2B, SPPL3, SPR, SPRED1, SPRED2, SPRED3, SPRING, SPRR2A, SPRTN, SPRY1, SPRY2, SPRY4, SPRYD3, SPRYD4,
SPRYD7, SPSB1, SPSB2, SPSB3, SPSB4, SPTAN1, SPTB, SPTBN1, SPTBN2, SPTBN4, SPTLC1, SPTLC2, SPTLC3, SPTSSA, SPTY2D1, SPZ1, SQLE, SQOR, SQSTM1, SRA1, SRBD1, SRCAP, SRCIN1, SRD5A1, SRD5A3,
SREBF1, SREBF2, SREK1, SREK1IP1, SRF, SRFBP1, SRGAP1, SRGAP2, SRGAP2C, SRGAP3, SRGN, SRI, SRM, SRP14, SRP19, SRP54, SRP68, SRP72, SRP9, SRPK1, SRPK2, SRPRA, SRPRB, SRR, SRRD,
SRRM1, SRRM2, SRRM3, SRRM5, SRRT, SRSF1, SRSF10, SRSF11, SRSF12, SRSF2, SRSF3, SRSF4, SRSF5, SRSF6, SRSF7, SRSF8, SRSF9, SRXN1, SS18, SS18L1, SS18L2, SSB, SSBP1, SSBP2, SSBP3,
SSBP4, SSC4D, SSH1, SSH2, SSH3, SSMEM1, SSNA1, SSPOP, SSR1, SSR2, SSR3, SSR4, SSRP1, SSTR2, SSTR5, SSU72, SSUH2, SSX1, SSX2IP, ST13, ST20, ST3GAL1, ST3GAL2, ST3GAL3, ST3GAL4,
ST3GAL5, ST6GAL1, ST6GALNAC1, ST6GALNAC2, ST6GALNAC3, ST6GALNAC4, ST6GALNAC5, ST6GALNAC6, ST7, ST7L, ST8SIA3, ST8SIA6, STAG1, STAG2, STAG3, STAM, STAM2, STAMBP, STAMBPL1, STAP1, STAP2, STAR, STARD10, STARD13, STARD3,
STARD3NL, STARD4, STARD5, STARD6, STARD7, STARD8, STARD9, STAT1, STAT2, STAT3, STAT4, STAT5A, STAT5B, STAT6, STAU1, STAU2, STC2, STEAP1, STEAP1B, STEAP3, STEAP4, STEEP1, STIL, STIM1, STIM2,
STIMATE, STIMATE-MUSTN1, STING1, STIP1, STK10, STK11, STK11IP, STK16, STK17A, STK17B, STK24, STK25, STK26, STK3, STK32B, STK32C, STK33, STK35, STK36, STK38, STK38L, STK4, STK40, STKLD1, STMN1,
STMN3, STMP1, STN1, STOM, STOML1, STOML2, STON2, STOX1, STPG1, STPG2, STPG4, STRA6, STRADA, STRADB, STRAP, STRBP, STRIP1, STRIP2, STRN, STRN3, STRN4, STT3A, STT3B, STUB1, STX10,
STX11, STX12, STX16, STX16-NPEPL1, STX17, STX18, STX19, STX1A, STX1B, STX2, STX3, STX4, STX5, STX6, STX7, STX8, STXBP1, STXBP3, STXBP4, STXBP5, STXBP5L, STYK1, STYX, STYXL1, SUB1,
SUCLA2, SUCLG1, SUCLG2, SUCNR1, SUCO, SUDS3, SUFU, SUGCT, SUGP1, SUGP2, SUGT1, SULT1A1, SULT1E1, SULT2B1, SULT6B1, SUMF1, SUMF2, SUMO1, SUMO2, SUMO3, SUMO4, SUN1, SUN2, SUN3, SUOX,
SUPT16H, SUPT20H, SUPT3H, SUPT4H1, SUPT5H, SUPT6H, SUPT7L, SUPV3L1, SURF1, SURF2, SURF4, SURF6, SUSD1, SUSD3, SUSD6, SUV39H1, SUV39H2, SUZ12, SV2C, SVBP, SVIL, SVIP, SVOP, SWAP70, SWI5,
SWSAP1, SWT1, SYAP1, SYBU, SYCE1L, SYCE2, SYCE3, SYCP2, SYCP2L, SYDE1, SYDE2, SYF2, SYK, SYMPK, SYN1, SYN2, SYNC, SYNCRIP, SYNE1, SYNE2, SYNE4, SYNGAP1, SYNGR1, SYNGR2, SYNGR3,
SYNGR4, SYNJ1, SYNJ2, SYNJ2BP, SYNJ2BP-COX16, SYNM, SYNPO2L, SYNRG, SYP, SYPL1, SYPL2, SYS1, SYS1-DBNDD2, SYT1, SYT10, SYT11, SYT12, SYT15, SYT16, SYT17, SYT3, SYT5, SYT7, SYT8, SYT9,
SYTL1, SYTL2, SYVN1, SZRD1, SZT2, TAAR1, TAAR6, TAB1, TAB2, TAB3, TACC1, TACC3, TACO1, TACR2, TACSTD2, TADA1, TADA2B, TADA3, TAF1, TAF10, TAF11, TAF12, TAF13, TAF15, TAF1A,
TAF1B, TAF1C, TAF1D, TAF2, TAF3, TAF4, TAF4B, TAF5, TAF5L, TAF6, TAF6L, TAF7, TAF8, TAF9, TAF9B, TAFA2, TAFA3, TAFAZZIN, TAGLN2, TAL1, TALDO1, TAMALIN, TAMM41, TANC1, TANGO2,
TANGO6, TAOK1, TAOK2, TAOK3, TAP1, TAP2, TAPBP, TAPT1, TARBP1, TARBP2, TARDBP, TARS1, TARS2, TARS3, TAS1R1, TAS2R13, TAS2R14, TAS2R16, TAS2R38, TAS2R41, TASOR, TASOR2, TASP1, TATDN1, TATDN2,
TATDN3, TAX1BP1, TAX1BP3, TBATA, TBC1D1, TBC1D10A, TBC1D10B, TBC1D10C, TBC1D12, TBC1D13, TBC1D14, TBC1D15, TBC1D16, TBC1D17, TBC1D19, TBC1D2, TBC1D20, TBC1D22A, TBC1D22B, TBC1D23, TBC1D24, TBC1D25, TBC1D2B, TBC1D30, TBC1D31,
TBC1D32, TBC1D3F, TBC1D4, TBC1D5, TBC1D7, TBC1D8, TBC1D8B, TBC1D9B, TBCA, TBCB, TBCC, TBCCD1, TBCD, TBCE, TBCEL, TBCK, TBK1, TBKBP1, TBL1X, TBL1XR1, TBL2, TBL3, TBP, TBPL1, TBR1,
TBX1, TBX10, TBX18, TBX2, TBX3, TBX6, TBXA2R, TBXAS1, TC2N, TCAF1, TCAF2, TCAIM, TCAP, TCEA1, TCEA2, TCEAL9, TCEANC, TCEANC2, TCERG1, TCF12, TCF15, TCF19, TCF20, TCF23, TCF25,
TCF3, TCF4, TCF7, TCF7L1, TCF7L2, TCFL5, TCHP, TCIM, TCIRG1, TCN2, TCOF1, TCP1, TCP10L, TCP11L1, TCP11L2, TCTA, TCTN1, TCTN2, TCTN3, TDG, TDH, TDO2, TDP1, TDP2, TDRD1,
TDRD12, TDRD3, TDRD5, TDRD7, TDRKH, TDRP, TEAD1, TEAD2, TEAD3, TEAD4, TEC, TECPR1, TECPR2, TECR, TEDC1, TEDC2, TEF, TEFM, TEKT3, TEKT4, TELO2, TEN1, TENM3, TENT2, TENT4A,
TENT4B, TENT5A, TENT5B, TENT5C, TENT5D, TEP1, TEPSIN, TERF1, TERF2, TERF2IP, TERT, TES, TESC, TESK1, TESK2, TESMIN, TET1, TET2, TET3, TEX10, TEX14, TEX15, TEX19, TEX2, TEX22,
TEX261, TEX264, TEX28, TEX30, TEX38, TEX55, TEX56P, TEX9, TFAM, TFAP2A, TFAP2C, TFAP4, TFB1M, TFB2M, TFCP2, TFCP2L1, TFDP1, TFDP2, TFE3, TFEB, TFF1, TFG, TFIP11, TFPI2, TFPT,
TFR2, TFRC, TGDS, TGFA, TGFB1, TGFB2, TGFB3, TGFBI, TGFBR1, TGFBR2, TGFBR3, TGFBR3L, TGFBRAP1, TGIF1, TGIF2, TGIF2-RAB5IF, TGM2, TGM5, TGOLN2, TGS1, THADA, THAP1, THAP10, THAP11, THAP12,
THAP2, THAP3, THAP4, THAP5, THAP6, THAP7, THAP8, THAP9, THBD, THBS1, THBS3, THEM4, THEM6, THEMIS2, THNSL1, THOC1, THOC2, THOC3, THOC5, THOC6, THOC7, THOP1, THRA, THRAP3, THRB,
THSD4, THSD8, THTPA, THUMPD1, THUMPD2, THUMPD3, THYN1, TIA1, TIAL1, TIAM1, TIAM2, TICAM1, TICAM2, TICRR, TIFA, TIGAR, TIGD1, TIGD2, TIGD3, TIGD4, TIGD5, TIGD6, TIGD7, TIMCC, TIMELESS,
TIMM10, TIMM10B, TIMM13, TIMM17A, TIMM17B, TIMM21, TIMM22, TIMM23, TIMM23B, TIMM29, TIMM44, TIMM50, TIMM8A, TIMM8B, TIMM9, TIMMDC1, TIMP1, TINAGL1, TINF2, TIPARP, TIPE1, TIPIN, TIPRL, TIRAP, TJAP1,
TJP1, TJP2, TJP3, TK1, TK2, TKFC, TKT, TKTL2, TLCD1, TLCD2, TLCD3A, TLCD3B, TLCD4, TLCD4-RWDD3, TLCD5, TLDC2, TLE1, TLE2, TLE3, TLE4, TLE5, TLE6, TLK1, TLK2, TLL2,
TLN1, TLN2, TLNRD1, TLR2, TLR5, TLR6, TLR7, TLR9, TLX2, TM2D1, TM2D2, TM2D3, TM4SF1, TM4SF19, TM4SF4, TM6SF1, TM7SF2, TM7SF3, TM9SF1, TM9SF2, TM9SF3, TM9SF4, TMA16, TMA7, TMBIM1,
TMBIM4, TMBIM6, TMC4, TMC6, TMC7, TMC8, TMCC1, TMCC2, TMCC3, TMCO1, TMCO4, TMCO6, TMED1, TMED10, TMED2, TMED3, TMED4, TMED5, TMED7, TMED8, TMED9, TMEFF1, TMEM100, TMEM101, TMEM102,
TMEM106B, TMEM106C, TMEM107, TMEM108, TMEM109, TMEM11, TMEM115, TMEM116, TMEM117, TMEM120A, TMEM120B, TMEM121, TMEM121B, TMEM126A, TMEM126B, TMEM127, TMEM128, TMEM129, TMEM131, TMEM131L, TMEM132A, TMEM132B, TMEM132C, TMEM134, TMEM135,
TMEM138, TMEM141, TMEM143, TMEM145, TMEM147, TMEM14A, TMEM14B, TMEM14C, TMEM150A, TMEM150B, TMEM151A, TMEM151B, TMEM154, TMEM158, TMEM160, TMEM161A, TMEM161B, TMEM163, TMEM164, TMEM165, TMEM167A, TMEM167B, TMEM168, TMEM169, TMEM17,
TMEM170A, TMEM170B, TMEM175, TMEM177, TMEM179, TMEM179B, TMEM18, TMEM181, TMEM182, TMEM183A, TMEM184B, TMEM184C, TMEM185B, TMEM186, TMEM187, TMEM190, TMEM191B, TMEM191C, TMEM192, TMEM198, TMEM200A, TMEM200B, TMEM201, TMEM203, TMEM205,
TMEM207, TMEM208, TMEM209, TMEM214, TMEM217, TMEM218, TMEM219, TMEM220, TMEM221, TMEM222, TMEM223, TMEM225B, TMEM229B, TMEM230, TMEM231, TMEM234, TMEM237, TMEM238, TMEM238L, TMEM242, TMEM243, TMEM245, TMEM247, TMEM248, TMEM25,
TMEM250, TMEM253, TMEM254, TMEM255B, TMEM256, TMEM256-PLSCR3, TMEM258, TMEM259, TMEM260, TMEM263, TMEM266, TMEM267, TMEM268, TMEM272, TMEM273, TMEM278, TMEM31, TMEM33, TMEM35A, TMEM35B, TMEM37, TMEM38A, TMEM38B, TMEM39A, TMEM39B,
TMEM41A, TMEM41B, TMEM42, TMEM43, TMEM44, TMEM45A, TMEM47, TMEM50A, TMEM50B, TMEM51, TMEM52, TMEM53, TMEM54, TMEM59, TMEM60, TMEM62, TMEM63A, TMEM63B, TMEM64, TMEM65, TMEM67, TMEM68, TMEM69, TMEM70, TMEM74B,
TMEM79, TMEM80, TMEM82, TMEM86A, TMEM87A, TMEM87B, TMEM8B, TMEM9, TMEM91, TMEM94, TMEM97, TMEM98, TMEM9B, TMF1, TMIGD2, TMOD1, TMOD2, TMOD3, TMPO, TMPPE, TMPRSS11F, TMPRSS13, TMPRSS15, TMPRSS3, TMPRSS4,
TMSB10, TMSB15A, TMSB15B, TMSB4X, TMTC1, TMTC2, TMTC3, TMTC4, TMUB1, TMUB2, TMX1, TMX2, TMX3, TMX4, TNC, TNFAIP1, TNFAIP2, TNFAIP3, TNFAIP6, TNFAIP8, TNFRSF10A, TNFRSF10B, TNFRSF10D, TNFRSF11A, TNFRSF12A,
TNFRSF13C, TNFRSF14, TNFRSF18, TNFRSF19, TNFRSF1A, TNFRSF1B, TNFRSF21, TNFRSF8, TNFSF11, TNFSF12, TNFSF13, TNFSF18, TNFSF9, TNIK, TNIP1, TNIP2, TNK2, TNKS, TNKS2, TNNC1, TNNC2, TNNI3, TNNI3K, TNNT1, TNPO1,
TNPO2, TNPO3, TNRC18, TNRC6A, TNRC6B, TNRC6C, TNS2, TNS3, TNS4, TNXB, TOB1, TOB2, TOE1, TOGARAM1, TOLLIP, TOM1, TOM1L1, TOM1L2, TOMM20, TOMM20L, TOMM22, TOMM34, TOMM40, TOMM40L, TOMM5,
TOMM6, TOMM7, TOMM70, TONSL, TOP1, TOP1MT, TOP2A, TOP2B, TOP3A, TOP3B, TOP6BL, TOPAZ1, TOPBP1, TOPORS, TOR1A, TOR1AIP1, TOR1AIP2, TOR1B, TOR2A, TOR3A, TOR4A, TOX, TOX2, TOX4, TP53,
TP53BP1, TP53BP2, TP53I11, TP53I13, TP53INP1, TP53INP2, TP53RK, TP53TG3, TP53TG5, TP73, TPBG, TPBGL, TPCN1, TPCN2, TPD52, TPD52L1, TPD52L2, TPGS1, TPGS2, TPH2, TPI1, TPK1, TPM1, TPM3, TPM4,
TPMT, TPP1, TPP2, TPPP, TPPP3, TPR, TPRA1, TPRG1L, TPRKB, TPRN, TPST1, TPST2, TPT1, TPX2, TRA2A, TRA2B, TRABD, TRABD2A, TRABD2B, TRADD, TRAF2, TRAF3, TRAF3IP3, TRAF4, TRAF5,
TRAF6, TRAF7, TRAFD1, TRAIP, TRAJ6, TRAJ7, TRAK1, TRAK2, TRAM1, TRAM2, TRAP1, TRAPPC1, TRAPPC10, TRAPPC11, TRAPPC12, TRAPPC13, TRAPPC14, TRAPPC2, TRAPPC2B, TRAPPC2L, TRAPPC3, TRAPPC4, TRAPPC5, TRAPPC6A, TRAPPC6B,
TRAPPC9, TRDMT1, TREM1, TRERF1, TREX1, TREX2, TRGV1, TRIAP1, TRIB1, TRIB2, TRIB3, TRIM11, TRIM13, TRIM14, TRIM16, TRIM17, TRIM2, TRIM23, TRIM24, TRIM25, TRIM26, TRIM27, TRIM28, TRIM3, TRIM32,
TRIM33, TRIM34, TRIM35, TRIM36, TRIM37, TRIM39, TRIM4, TRIM41, TRIM43, TRIM44, TRIM45, TRIM46, TRIM47, TRIM49, TRIM5, TRIM51, TRIM52, TRIM56, TRIM58, TRIM59, TRIM6-TRIM34, TRIM62, TRIM63, TRIM65, TRIM66,
TRIM67, TRIM68, TRIM69, TRIM7, TRIM8, TRIM9, TRIML2, TRIO, TRIOBP, TRIP10, TRIP11, TRIP12, TRIP13, TRIP4, TRIP6, TRIQK, TRIR, TRIT1, TRMO, TRMT1, TRMT10A, TRMT10B, TRMT10C, TRMT11, TRMT112,
TRMT13, TRMT1L, TRMT2A, TRMT2B, TRMT44, TRMT5, TRMT6, TRMT61A, TRMT61B, TRMU, TRNAU1AP, TRNP1, TRNT1, TROAP, TRPA1, TRPC1, TRPC3, TRPC4AP, TRPM2, TRPM4, TRPM5, TRPM7, TRPT1, TRPV2, TRPV5,
TRRAP, TRUB1, TRUB2, TSACC, TSC2, TSC22D1, TSC22D2, TSC22D4, TSEN15, TSEN2, TSEN34, TSEN54, TSFM, TSG101, TSGA10, TSGA13, TSHZ1, TSKU, TSLIG1, TSLIG2, TSLIG3A, TSLIG3B, TSLIG3C, TSLP, TSN,
TSNARE1, TSNAX, TSNAX-DISC1, TSNAXIP1, TSPAN1, TSPAN10, TSPAN11, TSPAN12, TSPAN13, TSPAN14, TSPAN15, TSPAN17, TSPAN19, TSPAN3, TSPAN31, TSPAN33, TSPAN4, TSPAN5, TSPAN7, TSPAN9, TSPEAR, TSPO, TSPOAP1, TSPY1, TSPY2,
TSPYL1, TSPYL2, TSPYL4, TSR1, TSR2, TSR3, TSSC4, TSSK3, TSSK6, TST, TSTD1, TSTD2, TSTD3P, TTBK1, TTBK2, TTC1, TTC12, TTC13, TTC14, TTC16, TTC17, TTC19, TTC21A, TTC21B, TTC22,
TTC23, TTC23L, TTC27, TTC3, TTC31, TTC32, TTC33, TTC34, TTC36, TTC38, TTC39A, TTC39B, TTC39C, TTC4, TTC5, TTC6, TTC7A, TTC8, TTC9B, TTC9C, TTF1, TTF2, TTI1, TTI2, TTK,
TTL, TTLL1, TTLL10, TTLL11, TTLL12, TTLL13, TTLL2, TTLL3, TTLL4, TTLL5, TTLL6, TTLL7, TTLL9, TTPA, TTPAL, TTYH1, TTYH2, TTYH3, TUB, TUBA1A, TUBA1B, TUBA1C, TUBA3C, TUBA4A, TUBA4B,
TUBAL3, TUBB, TUBB1, TUBB2A, TUBB2B, TUBB3, TUBB4A, TUBB4B, TUBB6, TUBD1, TUBE1, TUBG1, TUBG2, TUBGCP2, TUBGCP3, TUBGCP4, TUBGCP5, TUBGCP6, TUFM, TUFT1, TULP1, TULP2, TULP3, TULP4, TUSC1,
TUSC2, TUSC3, TUT1, TUT4, TUT7, TWF1, TWF2, TWIST1, TWIST2, TWNK, TWSG1, TXLNA, TXLNG, TXN, TXN2, TXNDC11, TXNDC12, TXNDC15, TXNDC16, TXNDC17, TXNDC2, TXNDC5, TXNDC9, TXNIP, TXNL1,
TXNL4A, TXNL4B, TXNRD1, TXNRD2, TXNRD3, TYK2, TYMP, TYMS, TYMSOS, TYRO3, TYSND1, TYW1, TYW1B, TYW2, TYW3, TZMP1, U2AF1, U2AF1L4, U2AF2, U2SURP, UACA, UAP1, UAP1L1, UBA1, UBA2,
UBA3, UBA52, UBA6, UBAC1, UBAC2, UBALD1, UBALD2, UBAP1, UBAP2, UBAP2L, UBASH3B, UBB, UBC, UBE2A, UBE2B, UBE2C, UBE2D1, UBE2D2, UBE2D3, UBE2D4, UBE2E1, UBE2E2, UBE2E3, UBE2F, UBE2F-SCLY,
UBE2G1, UBE2G2, UBE2H, UBE2I, UBE2J1, UBE2J2, UBE2K, UBE2L3, UBE2L5, UBE2M, UBE2N, UBE2O, UBE2Q1, UBE2Q2, UBE2R2, UBE2S, UBE2T, UBE2V1, UBE2V2, UBE2W, UBE2Z, UBE3A, UBE3B, UBE3C, UBE3D,
UBE4A, UBE4B, UBFD1, UBIAD1, UBL3, UBL4A, UBL5, UBL7, UBLCP1, UBN1, UBN2, UBOX5, UBP1, UBQLN1, UBQLN2, UBQLN4, UBR1, UBR2, UBR3, UBR4, UBR5, UBR7, UBTD1, UBTD2, UBTF,
UBXN1, UBXN10, UBXN11, UBXN2A, UBXN2B, UBXN4, UBXN6, UBXN7, UBXN8, UCHL1, UCHL3, UCHL5, UCK1, UCK2, UCKL1, UCN2, UCN3, UCP1, UCP2, UCP3, UEVLD, UFC1, UFD1, UFL1, UFM1,
UFSP1, UFSP2, UGCG, UGDH, UGGT1, UGGT2, UGP2, UGT2B7, UGT8, UHMK1, UHRF1, UHRF2, UIMC1, ULBP1, ULBP2, ULBP3, ULK1, ULK2, ULK3, ULK4, UMAD1, UMODL1, UMPS, UNC119, UNC119B,
UNC13A, UNC13B, UNC13D, UNC45A, UNC50, UNC5A, UNC5B, UNC5C, UNC79, UNC93B1, UNG, UNK, UNKL, UPF1, UPF2, UPF3A, UPF3B, UPK2, UPK3BL1, UPP1, UPP2, UPRT, UQCC1, UQCC2, UQCC4,
UQCC5, UQCC6, UQCR10, UQCR11, UQCRB, UQCRC1, UQCRC2, UQCRFS1, UQCRH, UQCRQ, URB1, URB2, URGCP, URGCP-MRPS24, URI1, URM1, UROD, UROS, USB1, USE1, USF1, USF2, USF3, USH1G, USHBP1,
USO1, USP1, USP10, USP11, USP12, USP13, USP14, USP15, USP16, USP17L2, USP18, USP19, USP2, USP20, USP21, USP22, USP24, USP25, USP26, USP27X, USP28, USP3, USP30, USP31, USP32,
USP33, USP34, USP35, USP36, USP37, USP38, USP39, USP4, USP40, USP41P, USP42, USP43, USP45, USP46, USP47, USP48, USP49, USP5, USP51, USP53, USP54, USP6, USP6NL, USP7, USP8,
USP9X, USPL1, UTP11, UTP14A, UTP15, UTP18, UTP20, UTP23, UTP25, UTP3, UTP4, UTP6, UTRN, UTS2B, UVRAG, UVSSA, UXS1, UXT, VAC14, VAMP1, VAMP2, VAMP3, VAMP4, VAMP7, VAMP8,
VANGL1, VANGL2, VAPA, VAPB, VARS1, VARS2, VASH1, VASH2, VASN, VASP, VAT1, VAT1L, VAV2, VAV3, VAX2, VBP1, VCAN, VCF1, VCF2, VCL, VCP, VCPIP1, VCPKMT, VDAC1, VDAC2,
VDAC3, VDR, VEGFA, VEGFB, VEPH1, VEZF1, VEZT, VGF, VGLL4, VHL, VILL, VIM, VIPAS39, VIRMA, VKORC1, VKORC1L1, VLDLR, VMA12, VMA21, VMA22, VMAC, VMP1, VNN2, VOPP1, VPS11,
VPS13A, VPS13B, VPS13C, VPS13D, VPS16, VPS18, VPS26A, VPS26B, VPS26C, VPS28, VPS29, VPS33A, VPS33B, VPS35, VPS35L, VPS36, VPS37A, VPS37B, VPS37C, VPS37D, VPS41, VPS45, VPS4A, VPS4B, VPS50,
VPS51, VPS52, VPS53, VPS54, VPS72, VPS8, VPS9D1, VRK1, VRK2, VRK3, VRTN, VSIG10, VSIG10L, VSIG4, VSIG8, VSIR, VSNL1, VSTM2L, VSTM4, VSX1, VTA1, VTI1A, VTI1B, VTN, VWA1,
VWA3B, VWA7, VWA8, VWC2, VWDE, WAC, WAPL, WARS1, WARS2, WAS, WASF1, WASF2, WASHC2C, WASHC3, WASHC4, WASHC5, WASL, WBP1, WBP11, WBP1L, WBP2, WBP4, WDCP, WDFY1, WDFY2,
WDFY3, WDHD1, WDPCP, WDR1, WDR12, WDR13, WDR17, WDR18, WDR19, WDR20, WDR24, WDR25, WDR27, WDR3, WDR31, WDR33, WDR35, WDR36, WDR37, WDR38, WDR4, WDR41, WDR43, WDR44, WDR45,
WDR45B, WDR46, WDR47, WDR48, WDR5, WDR53, WDR54, WDR55, WDR59, WDR6, WDR62, WDR7, WDR70, WDR72, WDR73, WDR74, WDR75, WDR76, WDR77, WDR81, WDR82, WDR83, WDR87, WDR89, WDR90,
WDR91, WDR97, WDSUB1, WDTC1, WEE1, WFDC11, WFDC3, WFDC8, WFIKKN1, WFS1, WHAMM, WHR1, WHRN, WIF1, WIPF1, WIPF2, WIPF3, WIPI1, WIPI2, WIZ, WNK1, WNK2, WNK4, WNT1, WNT10B,
WNT11, WNT16, WNT2, WNT2B, WNT3, WNT7A, WNT7B, WNT9A, WRAP53, WRAP73, WRN, WRNIP1, WSB1, WSB2, WSCD2, WT1, WTAP, WTIP, WWC1, WWC2, WWC3, WWOX, WWP1, WWP2, XAB2,
XBP1, XCR1, XIAP, XIRP2, XK, XKR6, XKR8, XKR9, XPA, XPC, XPNPEP1, XPNPEP3, XPO1, XPO4, XPO5, XPO6, XPO7, XPOT, XPR1, XRCC1, XRCC2, XRCC3, XRCC4, XRCC5, XRCC6,
XRN1, XRN2, XRRA1, XTBD1, XXYLT1, XYLB, XYLT2, YAE1, YAF2, YAP1, YARS1, YARS2, YBEY, YBX1, YBX2, YBX3, YDJC, YEATS2, YEATS4, YES1, YIF1A, YIF1B, YIPF1, YIPF2, YIPF3,
YIPF4, YIPF5, YIPF6, YIPF7, YJU2, YJU2B, YKT6, YLPM1, YME1L1, YOD1, YPEL1, YPEL2, YPEL3, YPEL5, YRDC, YTHDC1, YTHDC2, YTHDF1, YTHDF2, YTHDF3, YWHAB, YWHAE, YWHAG, YWHAH, YWHAQ,
YWHAZ, YY1, YY1AP1, YY2, ZAP70, ZAR1L, ZBBX, ZBED1, ZBED11, ZBED2, ZBED3, ZBED4, ZBED5, ZBED6, ZBED8, ZBED8L, ZBTB1, ZBTB10, ZBTB11, ZBTB12, ZBTB14, ZBTB16, ZBTB17, ZBTB18, ZBTB2,
ZBTB20, ZBTB21, ZBTB22, ZBTB24, ZBTB25, ZBTB26, ZBTB3, ZBTB32, ZBTB33, ZBTB34, ZBTB35, ZBTB37, ZBTB38, ZBTB39, ZBTB4, ZBTB40, ZBTB41, ZBTB42, ZBTB43, ZBTB44, ZBTB45, ZBTB46, ZBTB48, ZBTB49, ZBTB5,
ZBTB7A, ZBTB7B, ZBTB7C, ZBTB8A, ZBTB8B, ZBTB9, ZC2HC1A, ZC2HC1C, ZC3H10, ZC3H11A, ZC3H11D, ZC3H12A, ZC3H12C, ZC3H13, ZC3H14, ZC3H15, ZC3H18, ZC3H3, ZC3H4, ZC3H6, ZC3H7A, ZC3H7B, ZC3H8, ZC3HAV1, ZC3HAV1L,
ZC3HC1, ZC4H2, ZCCHC10, ZCCHC12, ZCCHC13, ZCCHC14, ZCCHC17, ZCCHC2, ZCCHC24, ZCCHC3, ZCCHC4, ZCCHC7, ZCCHC8, ZCCHC9, ZCRB1, ZCWPW1, ZCWPW2, ZDHHC1, ZDHHC12, ZDHHC13, ZDHHC14, ZDHHC15, ZDHHC16, ZDHHC17, ZDHHC18,
ZDHHC20, ZDHHC21, ZDHHC23, ZDHHC24, ZDHHC3, ZDHHC4, ZDHHC5, ZDHHC6, ZDHHC7, ZDHHC8, ZDHHC9, ZEB1, ZEB2, ZER1, ZFAND1, ZFAND2A, ZFAND2B, ZFAND3, ZFAND4, ZFAND5, ZFAND6, ZFAT, ZFHX2, ZFHX3, ZFHX4,
ZFP1, ZFP14, ZFP2, ZFP30, ZFP36, ZFP36L1, ZFP36L2, ZFP37, ZFP41, ZFP57, ZFP62, ZFP64, ZFP69, ZFP69B, ZFP82, ZFP90, ZFP91, ZFP91-CNTF, ZFPL1, ZFPM1, ZFPM2, ZFR, ZFTA, ZFTRAF1, ZFX,
ZFYVE1, ZFYVE16, ZFYVE19, ZFYVE21, ZFYVE26, ZFYVE27, ZFYVE28, ZFYVE9, ZGPAT, ZGRF1, ZHX1, ZHX1-C8orf76, ZHX2, ZHX3, ZIC2, ZIK1, ZKSCAN1, ZKSCAN2, ZKSCAN3, ZKSCAN4, ZKSCAN5, ZKSCAN7, ZKSCAN8, ZMAT1, ZMAT2,
ZMAT3, ZMAT5, ZMIZ1, ZMIZ2, ZMPSTE24, ZMYM1, ZMYM2, ZMYM3, ZMYM4, ZMYM5, ZMYM6, ZMYND10, ZMYND11, ZMYND12, ZMYND15, ZMYND19, ZMYND8, ZNF10, ZNF100, ZNF101, ZNF106, ZNF107, ZNF112, ZNF117, ZNF12,
ZNF121, ZNF124, ZNF132, ZNF133, ZNF134, ZNF136, ZNF138, ZNF14, ZNF140, ZNF141, ZNF142, ZNF143, ZNF146, ZNF148, ZNF155, ZNF16, ZNF160, ZNF165, ZNF169, ZNF17, ZNF174, ZNF175, ZNF177, ZNF18, ZNF180,
ZNF181, ZNF182, ZNF184, ZNF185, ZNF189, ZNF19, ZNF195, ZNF197, ZNF2, ZNF20, ZNF200, ZNF202, ZNF205, ZNF207, ZNF211, ZNF212, ZNF213, ZNF214, ZNF215, ZNF217, ZNF219, ZNF22, ZNF221, ZNF224, ZNF225,
ZNF226, ZNF227, ZNF229, ZNF23, ZNF230, ZNF232, ZNF234, ZNF235, ZNF236, ZNF239, ZNF24, ZNF248, ZNF25, ZNF250, ZNF251, ZNF253, ZNF254, ZNF256, ZNF257, ZNF26, ZNF260, ZNF263, ZNF264, ZNF266, ZNF267,
ZNF268, ZNF273, ZNF274, ZNF275, ZNF276, ZNF277, ZNF28, ZNF280A, ZNF280B, ZNF280C, ZNF280D, ZNF281, ZNF282, ZNF283, ZNF284, ZNF285, ZNF286A, ZNF287, ZNF292, ZNF296, ZNF3, ZNF30, ZNF300, ZNF302, ZNF304,
ZNF311, ZNF316, ZNF317, ZNF318, ZNF319, ZNF32, ZNF320, ZNF321P, ZNF322, ZNF324, ZNF324B, ZNF326, ZNF329, ZNF331, ZNF333, ZNF335, ZNF337, ZNF33A, ZNF33B, ZNF34, ZNF341, ZNF343, ZNF345, ZNF346, ZNF347,
ZNF35, ZNF350, ZNF354A, ZNF354B, ZNF354C, ZNF358, ZNF367, ZNF37A, ZNF382, ZNF383, ZNF384, ZNF385A, ZNF391, ZNF394, ZNF395, ZNF396, ZNF397, ZNF398, ZNF407, ZNF408, ZNF41, ZNF410, ZNF414, ZNF416, ZNF417,
ZNF418, ZNF419, ZNF420, ZNF423, ZNF425, ZNF426, ZNF428, ZNF429, ZNF43, ZNF430, ZNF431, ZNF432, ZNF436, ZNF438, ZNF44, ZNF440, ZNF441, ZNF442, ZNF443, ZNF444, ZNF445, ZNF446, ZNF449, ZNF45, ZNF451,
ZNF454, ZNF460, ZNF462, ZNF468, ZNF470, ZNF473, ZNF48, ZNF483, ZNF484, ZNF485, ZNF486, ZNF487, ZNF488, ZNF490, ZNF491, ZNF492, ZNF493, ZNF496, ZNF497, ZNF500, ZNF501, ZNF502, ZNF503, ZNF507, ZNF510,
ZNF511, ZNF511-PRAP1, ZNF512, ZNF512B, ZNF513, ZNF514, ZNF517, ZNF518A, ZNF518B, ZNF519, ZNF521, ZNF524, ZNF525, ZNF526, ZNF527, ZNF528, ZNF529, ZNF530, ZNF536, ZNF540, ZNF543, ZNF544, ZNF546, ZNF547, ZNF548,
ZNF549, ZNF551, ZNF552, ZNF554, ZNF555, ZNF557, ZNF558, ZNF559, ZNF560, ZNF561, ZNF562, ZNF563, ZNF564, ZNF565, ZNF566, ZNF567, ZNF568, ZNF569, ZNF57, ZNF570, ZNF571, ZNF572, ZNF574, ZNF575, ZNF576,
ZNF577, ZNF579, ZNF580, ZNF581, ZNF582, ZNF583, ZNF584, ZNF585A, ZNF585B, ZNF586, ZNF587B, ZNF589, ZNF592, ZNF593, ZNF594, ZNF595, ZNF597, ZNF598, ZNF599, ZNF600, ZNF605, ZNF606, ZNF607, ZNF609, ZNF611,
ZNF613, ZNF614, ZNF615, ZNF616, ZNF618, ZNF619, ZNF620, ZNF621, ZNF622, ZNF623, ZNF624, ZNF625, ZNF625-ZNF20, ZNF627, ZNF628, ZNF629, ZNF630, ZNF638, ZNF639, ZNF644, ZNF646, ZNF649, ZNF652, ZNF653, ZNF654,
ZNF655, ZNF66, ZNF662, ZNF664, ZNF665, ZNF668, ZNF669, ZNF670, ZNF670-ZNF695, ZNF671, ZNF672, ZNF674, ZNF675, ZNF677, ZNF678, ZNF679, ZNF680, ZNF681, ZNF682, ZNF684, ZNF687, ZNF688, ZNF689, ZNF69, ZNF691,
ZNF692, ZNF695, ZNF696, ZNF697, ZNF699, ZNF7, ZNF70, ZNF700, ZNF701, ZNF703, ZNF704, ZNF706, ZNF707, ZNF708, ZNF709, ZNF71, ZNF710, ZNF713, ZNF714, ZNF718, ZNF721, ZNF724, ZNF726, ZNF730, ZNF732,
ZNF736, ZNF738, ZNF74, ZNF740, ZNF746, ZNF747, ZNF749, ZNF75A, ZNF75D, ZNF76, ZNF761, ZNF764, ZNF765, ZNF766, ZNF768, ZNF77, ZNF770, ZNF771, ZNF773, ZNF774, ZNF775, ZNF776, ZNF778, ZNF780A, ZNF780B,
ZNF781, ZNF782, ZNF783, ZNF784, ZNF785, ZNF786, ZNF787, ZNF788P, ZNF789, ZNF79, ZNF790, ZNF791, ZNF792, ZNF799, ZNF8, ZNF800, ZNF804A, ZNF804B, ZNF805, ZNF808, ZNF81, ZNF813, ZNF816, ZNF821, ZNF823,
ZNF827, ZNF829, ZNF83, ZNF830, ZNF836, ZNF837, ZNF839, ZNF84, ZNF841, ZNF843, ZNF845, ZNF846, ZNF85, ZNF850, ZNF852, ZNF860, ZNF862, ZNF865, ZNF875, ZNF878, ZNF879, ZNF888, ZNF891, ZNF90, ZNF91,
ZNF92, ZNF93, ZNF98, ZNFX1, ZNG1A, ZNG1B, ZNG1C, ZNHIT1, ZNHIT2, ZNHIT3, ZNHIT6, ZNRD2, ZNRF1, ZNRF2, ZNRF3, ZNRF4, ZP3, ZP4, ZPBP2, ZPR1, ZRANB1, ZRANB2, ZRANB3, ZRSR2, ZSCAN10,
ZSCAN12, ZSCAN16, ZSCAN2, ZSCAN20, ZSCAN21, ZSCAN22, ZSCAN23, ZSCAN25, ZSCAN29, ZSCAN30, ZSCAN31, ZSCAN32, ZSCAN4, ZSCAN5A, ZSCAN9, ZSWIM1, ZSWIM2, ZSWIM3, ZSWIM4, ZSWIM5, ZSWIM6, ZSWIM7, ZSWIM8, ZSWIM9, ZUP1,
ZW10, ZWILCH, ZWINT, ZXDA, ZXDB, ZXDC, ZYG11A, ZYG11B, ZYX, ZZEF1, ZZZ3
